Disease: dilated cardiomyopathy 2F
Species: Homo sapiens
Database: Alliance of Genome Resources disease annotations
Description: A dilated cardiomyopathy that is characterized by refractory ventricular arrhythmias and severe heart failure and that has material basis in homozygous mutation in the BAG5 gene on chromosome 14q32.
Identifier: DOID:0081162
Synonyms: CMD2F
Parent terms: is a autosomal recessive disease; is a dilated cardiomyopathy
Evidence codes: IAGP association of genotype and phenotype; IEA electronic annotation

Associated genes (1):
- BAG5 (BAG cochaperone 5): implicated via orthology, IEA based on Bag5 (Mmu) | implicated, IAGP
